Gene set: mixed cellular infiltration to dermis
Species: Mus musculus (genes given as human orthologs)
Database: Harmonizome dataset MPO Gene-Phenotype Associations
Description: gradual accumulation of mixed cell types in the dermis that are not normally found there (Mammalian Phenotype Ontology, MP_0001246)
Link: http://www.informatics.jax.org/searches/Phat.cgi?id=MP:0001246
Set type: phenotype
Association: gene-phenotype associations from phenotyping studies of knockout mice
Measurement: association by various assays depending on phenotype

Genes (15):
DSG4, RAG1, RELB, ITGB2, CST6, SHARPIN, IL22, VDR, BRD4, CTSE, UROS, HPGDS, CDSN, ZAP70, TTC7A
